Regulator (lncRNA or gene): AP000439.3 (long independently transcribed non-coding RNA 2747)
Species: Homo sapiens
Database: LncTarD

Positively regulated targets (1):
- CCND1 (cyclin D1): Breast cancer, cell cycle(+);cell proliferation(+); PMID 29048636
